# Pityriasis rubra pilaris

Organism: Homo sapiens
Source: Enrichr library Rare Diseases GeneRIF ARCHS4 Predictions
Set type: genes associated with a disease
Resource: https://www.ncbi.nlm.nih.gov/gene/about-generif

Genes (200):
IL6R, STAT6, SELPLG, KDM6B, DEF6, ARHGAP30, TFEB, CSK, ITGAX, NFAM1, SPI1, FCHSD1, PRKCH, RPS6KA1, VASP, ZDHHC18, CDC42SE1, NCKAP1L, PLCB2, ALOX5, HCLS1, IKZF1, CRTC2, EFHD2, FGD3,
TNFRSF1B, ADAM8, HLA-B, CD3E, LRRC25, RASGRP2, IL17RA, RAPGEF1, DPEP2, LRCH4, GRK6, MYO1F, GIMAP1-GIMAP5, PTPN6, NOD2, CORO1A, DENND1C, SIGLEC14, MYO9B, CD48, AQP9, RHOG, NCF1C, KLF13, CXCR1,
TRAF1, LILRA6, PSD4, PPP1R18, SASH3, CD53, RIPOR2, ARHGAP4, ELL, TYK2, HLA-E, SBNO2, ABTB1, BTN3A1, ATG16L2, STK40, TMC8, SUN2, RIN3, DOCK2, ACAP1, MX2, GMIP, FPR1, TNFRSF10C,
NCF2, NLRC5, PSTPIP1, ARHGAP9, SHKBP1, SECTM1, IL16, XPO6, SH3BP1, ADCY7, R3HDM4, LCP2, FMNL1, LIMD2, ADGRE5, EVI2B, NFKB2, TMC6, IRF9, THEMIS2, TYMP, TAP1, ARRB2, IL10RA, BCL3,
GBP2, ETS1, LILRB3, MOB3A, PTAFR, GPSM3, RUNX3, ICAM3, SLC12A9, LCP1, ELF4, LAPTM5, CARMIL2, AKNA, PPM1M, IRF1, NCF1B, ATP2A3, PARVG, ITGAL, SIPA1, JAK3, NBEAL2, WIPF1, TBC1D10C,
VSIR, CXCR2, RNF166, EHD1, CORO7, MYO1G, PTK2B, MAP4K1, ADGRE2, RASAL3, GRK2, VAV1, ARAP1, KIAA0040, TRAPPC14, DOCK8, LITAF, RGS14, TCIRG1, TRIM25, NCF1, ARHGAP45, ZAP70, LFNG, PRKCD,
RELB, TGFB1, CYBC1, RNF19B, TRIM22, STK10, CCDC88B, CD37, ARHGAP27, FGR, HCK, CYTH4, CFP, APBB1IP, TNIP1, IL4R, RASSF5, PARP10, UNC13D, LILRB2, CD247, TAGAP, TNFAIP2, PILRA, OAS2,
SMAP2, ZC3H12A, CEACAM3, ARHGAP25, HELZ2, WAS, NADK, RAC2, STXBP2, TNFRSF14, HLA-A, PTPRC, GPR132, CSF2RB, ABCA7, PIK3CD, CYTH1, LSP1, PIK3R5, LYN, APOBR, LGALS9, ARHGEF1, STAT5B, MYD88
